zymogen granule
Gallus gallus, Gene Ontology annotations

A membrane-bounded, cytoplasmic secretory granule found in enzyme-secreting cells and visible by light microscopy. Contain zymogen, an inactive enzyme precursor, often of a digestive enzyme.

Identifier: GO:0042588
Parent terms: is a secretory granule
Child terms with annotated genes: zymogen granule membrane (5)
Aspect: cellular component
Evidence codes: IEA electronic annotation; ISS sequence or structural similarity

Genes annotated directly (1):
- DNASE1 (deoxyribonuclease 1): located in, ISS; IEA

Further genes annotated to more specific terms (5):
- SLC30A2 (solute carrier family 30 member 2)
- TMED10 (transmembrane p24 trafficking protein 10)
- ANXA4 (annexin A4)
- A0A8V0Y4I2
- PNLIPRP1 (pancreatic lipase related protein 1)
